Organism: Mus musculus
Source: miEAA, GO Annotations indirect mature

microRNAs (178):
mmu-let-7b-5p mmu-miR-100-5p mmu-miR-105 mmu-miR-106a-5p mmu-miR-10a-5p mmu-miR-10b-5p mmu-miR-1192 mmu-miR-1194 mmu-miR-1195 mmu-miR-1199-5p mmu-miR-122-5p mmu-miR-124-3p mmu-miR-124-5p mmu-miR-125b-1-3p mmu-miR-125b-5p mmu-miR-126a-3p mmu-miR-129-5p mmu-miR-137-3p mmu-miR-141-3p mmu-miR-145a-5p mmu-miR-146a-5p mmu-miR-149-5p mmu-miR-150-5p mmu-miR-153-3p mmu-miR-15a-5p
mmu-miR-16-5p mmu-miR-17-3p mmu-miR-17-5p mmu-miR-181a-5p mmu-miR-182-5p mmu-miR-185-5p mmu-miR-188-5p mmu-miR-1896 mmu-miR-1905 mmu-miR-190a-5p mmu-miR-1927 mmu-miR-1942 mmu-miR-1953 mmu-miR-1983 mmu-miR-199a-5p mmu-miR-1a-3p mmu-miR-1b-5p mmu-miR-200a-3p mmu-miR-203-3p mmu-miR-20a-5p mmu-miR-20b-5p mmu-miR-2136 mmu-miR-218-5p mmu-miR-223-3p mmu-miR-23a-3p
mmu-miR-23b-3p mmu-miR-24-3p mmu-miR-26a-5p mmu-miR-27a-3p mmu-miR-291a-3p mmu-miR-291a-5p mmu-miR-291b-5p mmu-miR-294-3p mmu-miR-295-3p mmu-miR-297a-5p mmu-miR-297b-3p mmu-miR-298-5p mmu-miR-29a-3p mmu-miR-29b-3p mmu-miR-302a-3p mmu-miR-302b-3p mmu-miR-302d-3p mmu-miR-3064-3p mmu-miR-3064-5p mmu-miR-3065-5p mmu-miR-3071-5p mmu-miR-3075-5p mmu-miR-3085-3p mmu-miR-3087-3p mmu-miR-3089-5p
mmu-miR-3095-3p mmu-miR-3098-5p mmu-miR-30e-5p mmu-miR-31-5p mmu-miR-3109-3p mmu-miR-3110-5p mmu-miR-324-3p mmu-miR-324-5p mmu-miR-326-3p mmu-miR-329-3p mmu-miR-33-5p mmu-miR-335-3p mmu-miR-339-5p mmu-miR-340-5p mmu-miR-344d-3p mmu-miR-344e-3p mmu-miR-345-5p mmu-miR-3470b mmu-miR-3473a mmu-miR-3473c mmu-miR-3473d mmu-miR-34b-5p mmu-miR-3572-3p mmu-miR-362-3p mmu-miR-362-5p
mmu-miR-363-3p mmu-miR-363-5p mmu-miR-370-3p mmu-miR-381-3p mmu-miR-410-3p mmu-miR-412-3p mmu-miR-425-5p mmu-miR-431-5p mmu-miR-466a-3p mmu-miR-466b-3p mmu-miR-466c-3p mmu-miR-466d-3p mmu-miR-466d-5p mmu-miR-466e-3p mmu-miR-466f-3p mmu-miR-466h-5p mmu-miR-466i-3p mmu-miR-466i-5p mmu-miR-466j mmu-miR-466k mmu-miR-466l-3p mmu-miR-466l-5p mmu-miR-466m-3p mmu-miR-466m-5p mmu-miR-466n-3p
mmu-miR-466n-5p mmu-miR-466o-3p mmu-miR-466p-3p mmu-miR-467f mmu-miR-467g mmu-miR-490-3p mmu-miR-495-3p mmu-miR-499-5p mmu-miR-501-5p mmu-miR-503-5p mmu-miR-5104 mmu-miR-5107-5p mmu-miR-5125 mmu-miR-5127 mmu-miR-5135 mmu-miR-539-3p mmu-miR-541-5p mmu-miR-568 mmu-miR-590-3p mmu-miR-665-3p mmu-miR-666-3p mmu-miR-669a-5p mmu-miR-669d-5p mmu-miR-669e-5p mmu-miR-669f-3p
mmu-miR-669f-5p mmu-miR-669l-5p mmu-miR-669m-3p mmu-miR-669m-5p mmu-miR-669p-5p mmu-miR-674-5p mmu-miR-686 mmu-miR-694 mmu-miR-703 mmu-miR-706 mmu-miR-709 mmu-miR-741-3p mmu-miR-743a-3p mmu-miR-743b-3p mmu-miR-758-3p mmu-miR-760-3p mmu-miR-764-5p mmu-miR-7b-5p mmu-miR-804 mmu-miR-876-5p mmu-miR-882 mmu-miR-883a-5p mmu-miR-9-5p mmu-miR-92a-3p mmu-miR-93-5p
mmu-miR-96-3p mmu-miR-99a-5p mmu-miR-99b-5p

microRNA set: heart morphogenesis (GO:0003007)
